Organism: Homo sapiens
Source: KEA3, PIPs library
Content: binding partners predicted by PIPs

Interacting proteins (32):
GABRR1 RPS6KA2 RIN1 SH2D1A RAC2 HLA-C SLA DUSP3 MAPK3 DUSP16 PLEKHA5 EGF NEK8 CBL PRKCI SH2D2A RAF1 MAP2K2 RGS2 RASGRF1 LCP2 LCK BRAF LEPR CDK5
COPE GRIN1 RPS6KA4 MAP2K1 SH3BP5 CBLB FYN

Kinase: ARAF (A-Raf proto-oncogene, serine/threonine kinase)
